inositol-1,4,5-trisphosphate 3-kinase activity
Danio rerio, Gene Ontology annotations

Catalysis of the reaction: 1D-myo-inositol 1,4,5-trisphosphate + ATP = 1D-myo-inositol 1,3,4,5-tetrakisphosphate + ADP + H+.

Identifier: GO:0008440
Parent terms: is a inositol trisphosphate kinase activity
Aspect: molecular function
Evidence codes: IEA electronic annotation

Genes annotated directly: enables, IEA (5):
itpkb, si:ch73-22a13.3, itpkca, itpka, itpkcb
